# 5-hydroxymethyl-dUMP N-hydrolase activity

Organism: Macaca mulatta
Source: Gene Ontology annotations
Aspect: molecular function
Evidence codes: IBA biological aspect of ancestor; IEA electronic annotation

Catalysis of the reaction: 5-hydroxymethyl-dUMP + H2O = 2-deoxy-D-ribose 5-phosphate + 5-hydroxymethyluracil.

Genes annotated directly (2):
- DNPH1 (2'-deoxynucleoside 5'-phosphate N-hydrolase 1): enables, IBA; IEA
- DCTD (dCMP deaminase): enables, IEA

Identifier: GO:0070694
Parent terms: is a hydrolase activity, hydrolyzing N-glycosyl compounds
